Organism: Mus musculus
Source: Mouse Genome Informatics, Mammalian Phenotype annotations of single-gene genotypes

Genes whose perturbation gives this phenotype (17):
- Eln (elastin): Eln<tm1Dyl>/Eln<+> PMID:14597767
- Ednrb (endothelin receptor type B): Ednrb<tm1.1Nrd>/Ednrb<+> PMID:26240367
- Abcc9 (ATP-binding cassette, sub-family C member 9): Abcc9<em1Nich>/Abcc9<+> PMID:30089727; Abcc9<em1Nich>/Abcc9<em1Nich> PMID:30089727
- Man2a1 (mannosidase 2, alpha 1): Man2a1<em1(IMPC)Hmgu>/Man2a1<em1(IMPC)Hmgu>
- Raf1 (Raf1 proto-oncogene, serine/threonine kinase): Raf1<tm1.1Bgn>/Raf1<+> PMID:21339642; Raf1<tm2.1Ara>/Raf1<tm2.1Ara> PMID:22826437
- Vars2 (valyl-tRNA synthetase 2, mitochondrial): Vars2<em1(IMPC)Bay>/Vars2<+>
- Kras (Kras proto-oncogene, GTPase): Kras<tm4.1Bbd>/Kras<tm4.1Bbd> PMID:25359213
- Apoe (apolipoprotein E): Apoe<tm1Unc>/Apoe<tm1Unc> PMID:11045969
- Psd3 (pleckstrin and Sec7 domain containing 3): Psd3<em1(IMPC)H>/Psd3<em1(IMPC)H>
- Gipc1 (GIPC PDZ domain containing family, member 1): Gipc1<Gt(OST93079)Lex>/Gipc1<Gt(OST93079)Lex> PMID:16740480
- Zfp300 (zinc finger protein 300): Zfp300<em1(IMPC)Bay>/Zfp300<em1(IMPC)Bay>
- Kcnj8 (potassium inwardly-rectifying channel, subfamily J, member 8): Kcnj8<em1Nich>/Kcnj8<+> PMID:30089727
- Wdr27 (WD repeat domain 27): Wdr27<em1(IMPC)Ccpcz>/Wdr27<em1(IMPC)Ccpcz>
- Mlycd (malonyl-CoA decarboxylase): Mlycd<tm1Jish>/Mlycd<tm1Jish> PMID:17030679
- Hycc1 (hyccin PI4KA lipid kinase complex subunit 1): Hycc1<em1(IMPC)Ccpcz>/Hycc1<em1(IMPC)Ccpcz>
- Ces1a (carboxylesterase 1A): Ces1a<tm1b(KOMP)Wtsi>/Ces1a<tm1b(KOMP)Wtsi>
- Klf3 (Kruppel-like transcription factor 3 (basic)): Klf3<m1Cmhd>/Klf3<+> PMID:23874215; Klf3<Gt(XS0187)Wtsi>/Klf3<Gt(XS0187)Wtsi> PMID:23874215; Klf3<Gt(CH0516)Wtsi>/Klf3<Gt(CH0516)Wtsi> PMID:23874215

Phenotype: increased cardiac output
greater than normal blood volume pumped by each ventricle per minute
Identifier: MP:0003394
Parent terms: is a abnormal cardiac output
